# Ferguson-Bonni neurodevelopmental syndrome

Organism: Mus musculus
Source: Alliance of Genome Resources disease annotations
Evidence codes: IEA electronic annotation; TAS traceable author statement

A syndromic intellectual disability characterized by global developmental delay, impaired intellectual development, and hypotonia with early motor delay that has material basis in homozygous mutation in the ANAPC7 gene on chromosome 12q24.

Associated genes (1):
- Anapc7 (anaphase promoting complex subunit 7): implicated, TAS (Anapc7<tm1.1Azbi>) PMID:34942119 | implicated via orthology, IEA based on ANAPC7 (Hsa)

Identifier: DOID:0070677
Synonyms: FERBON
Parent terms: is a autosomal recessive disease; is a syndromic intellectual disability; is a Muscle Hypotonia
